Organism: Caenorhabditis elegans
Source: WormEnrichr library GO Cellular Component 2018
Set type: genes annotated to a Gene Ontology cellular component

Genes (13):
Y119D3B.12, prp-40, uaf-1, luc-7L, snr-2, snr-7, prp-21, luc-7L3, lsm-7, sftb-1, prp-39, rnp-7, repo-1

Gene set: prespliceosome (GO:0071010)
